leucine zipper domain binding
Homo sapiens, Harmonizome dataset GO Molecular Function Annotations 2025

Interacting selectively and non-covalently with a leucine zipper domain, a protein secondary structure exhibiting a periodic repetition of leucine residues at every seventh position over a distance covering eight helical turns. (Gene Ontology, GO_0043522)

Link: http://amigo.geneontology.org/amigo/term/GO:0043522
Set type: molecular function
Association: gene-molecular function associations from curated gene annotations
Measurement: association by literature curation

Genes (9):
- AATF (apoptosis antagonizing transcription factor)
- ATF4 (activating transcription factor 4)
- CRX (cone-rod homeobox)
- DAPK3 (death associated protein kinase 3)
- DDIT3 (DNA damage inducible transcript 3)
- MRTFA (myocardin related transcription factor A)
- NRL (neural retina leucine zipper)
- PAWR (pro-apoptotic WT1 regulator)
- PMF1-BGLAP (PMF1-BGLAP readthrough)
